# peptide amidation

Organism: Xenopus tropicalis
Source: Gene Ontology annotations
Aspect: biological process
Evidence codes: IEA electronic annotation

The posttranslational conversion of C-terminal glycine-extended peptides to C-terminal alpha-amidated peptides. Occurs to over half of all peptide hormones to give bioactive peptides. This is a two step process catalyzed by a peptidyl-glycine alpha-hydroxylating monooxygenase and a peptidyl-alpha-hydroxyglycine alpha-amidating lyase. In some organisms, this process is catalyzed by two separate enzymes, whereas in higher organisms, one polypeptide catalyzes both reactions.

Genes annotated directly (1):
- pam (peptidylglycine alpha-amidating monooxygenase): acts upstream of or within, IEA

Identifier: GO:0001519
Parent terms: is a peptide modification
